# PMC4735693-ncomms10380-s2.xlsx-Sheet1-Supplementary Data 1 BESC And GSC Gene Signature 131 Genes 2 5 Fold And P 0 001 GSC

Organism: Homo sapiens
Source: Enrichr library Rummagene transcription factors
Set type: gene sets mined from supplementary tables of open-access papers
Resource: https://rummagene.com/

Genes (136):
- ACAA2 (acetyl-CoA acyltransferase 2)
- ADGRF1 (adhesion G protein-coupled receptor F1)
- ADGRG2 (adhesion G protein-coupled receptor G2)
- ADGRL2 (adhesion G protein-coupled receptor L2)
- ANKRD40CL (ANKRD40 C-terminal like)
- ANKS4B (ankyrin repeat and sterile alpha motif domain containing 4B)
- ANTXR1 (ANTXR cell adhesion molecule 1)
- ANXA10 (annexin A10)
- ANXA13 (annexin A13)
- ATP10B (ATPase phospholipid transporting 10B (putative))
- B3GALT5 (beta-1,3-galactosyltransferase 5)
- BAAT (bile acid-CoA:amino acid N-acyltransferase)
- BEX3 (brain expressed X-linked 3)
- BHLHE41 (basic helix-loop-helix family member e41)
- BPIFB1 (BPI fold containing family B member 1)
- CA2 (carbonic anhydrase 2)
- CA9 (carbonic anhydrase 9)
- CADM1 (cell adhesion molecule 1)
- CAPN6 (calpain 6)
- CCL15 (C-C motif chemokine ligand 15)
- CCL20 (C-C motif chemokine ligand 20)
- CCL23 (C-C motif chemokine ligand 23)
- CDA (cytidine deaminase)
- CDH17 (cadherin 17)
- CEACAM1 (CEA cell adhesion molecule 1)
- CEACAM5 (CEA cell adhesion molecule 5)
- CEACAM6 (CEA cell adhesion molecule 6)
- CEACAM7 (CEA cell adhesion molecule 7)
- CEMIP (cell migration inducing hyaluronidase 1)
- CLIC5 (CLIC family member 5)
- CLRN3 (clarin 3)
- CPS1 (carbamoyl-phosphate synthase 1)
- CXCL1 (C-X-C motif chemokine ligand 1)
- CXCL17 (C-X-C motif chemokine ligand 17)
- CXCL2 (C-X-C motif chemokine ligand 2)
- CXCL3 (C-X-C motif chemokine ligand 3)
- CYBRD1 (cytochrome b reductase 1)
- DKK1 (dickkopf Wnt signaling pathway inhibitor 1)
- DST (dystonin)
- ECM1 (extracellular matrix protein 1)
- EPB41L4A (erythrocyte membrane protein band 4.1 like 4A)
- FABP1 (fatty acid binding protein 1)
- FADS1 (fatty acid desaturase 1)
- FADS2 (fatty acid desaturase 2)
- FBP2 (fructose-bisphosphatase 2)
- FGFBP1 (fibroblast growth factor binding protein 1)
- FMOD (fibromodulin)
- FUT9 (fucosyltransferase 9)
- GABRP (gamma-aminobutyric acid type A receptor subunit pi)
- GASK1B (golgi associated kinase 1B)
- GDA (guanine deaminase)
- GKN1 (gastrokine 1)
- GKN2 (gastrokine 2)
- GLIPR1 (GLI pathogenesis related 1)
- GPA33 (glycoprotein A33)
- GPRC5B (G protein-coupled receptor class C group 5 member B)
- HEPH (hephaestin)
- HKDC1 (hexokinase domain containing 1)
- HOXB6 (homeobox B6)
- HOXC10 (homeobox C10)
- HOXC9 (homeobox C9)
- HSD17B2 (hydroxysteroid 17-beta dehydrogenase 2)
- IGF1R (insulin like growth factor 1 receptor)
- IGFBP2 (insulin like growth factor binding protein 2)
- INPP4B (inositol polyphosphate-4-phosphatase type II B)
- KCNE2 (potassium voltage-gated channel subfamily E regulatory subunit 2)
- KLK8 (kallikrein related peptidase 8)
- KRT20 (keratin 20)
- KRT23 (keratin 23)
- MALL (mal, T cell differentiation protein like)
- MMP7 (matrix metallopeptidase 7)
- MSMB (microseminoprotein beta)
- MSN (moesin)
- MUC13 (mucin 13, cell surface associated)
- MUC17 (mucin 17, cell surface associated)
- NIBAN1 (niban apoptosis regulator 1)
- NMUR2 (neuromedin U receptor 2)
- NPNT (nephronectin)
- OAS1 (2'-5'-oligoadenylate synthetase 1)
- PGC (progastricsin)
- PLEKHS1 (pleckstrin homology domain containing S1)
- PPARGC1A (PPARG coactivator 1 alpha)
- PRKACB (protein kinase cAMP-activated catalytic subunit beta)
- PRSS1 (serine protease 1)
- PRSS2 (serine protease 2)
- PRSS3 (serine protease 3)
- PRSS3P2 (PRSS3 pseudogene 2)
- PSCA (prostate stem cell antigen)
- PSG1 (pregnancy specific beta-1-glycoprotein 1)
- PSG3 (pregnancy specific beta-1-glycoprotein 3)
- PSG4 (pregnancy specific beta-1-glycoprotein 4)
- PSG6 (pregnancy specific beta-1-glycoprotein 6)
- PSG7 (pregnancy specific beta-1-glycoprotein 7)
- PSG8 (pregnancy specific beta-1-glycoprotein 8)
- PSG9 (pregnancy specific beta-1-glycoprotein 9)
- RAB3B (RAB3B, member RAS oncogene family)
- RAET1E (retinoic acid early transcript 1E)
- RAET1G (retinoic acid early transcript 1G)
- RAET1L (retinoic acid early transcript 1L)
- RDX (radixin)
- REC8 (REC8 meiotic cohesin complex component)
- REG1A (regenerating family member 1 alpha)
- REG1B (regenerating family member 1 beta)
- REG4 (regenerating family member 4)
- RERG (RAS like estrogen regulated growth inhibitor)
- RGS5 (regulator of G protein signaling 5)
- RHOBTB1 (Rho related BTB domain containing 1)
- SATB1 (SATB homeobox 1)
- SERPINA3 (serpin family A member 3)
- SERPINA5 (serpin family A member 5)
- SERPINB2 (serpin family B member 2)
- SERPINB5 (serpin family B member 5)
- SHISA6 (shisa family member 6)
- SLC15A1 (solute carrier family 15 member 1)
- SLC16A4 (solute carrier family 16 member 4)
- SLCO1B1 (solute carrier organic anion transporter family member 1B1)
- SLCO1B3 (solute carrier organic anion transporter family member 1B3)
- SLCO1B7 (solute carrier organic anion transporter family member 1B7 (putative))
- SLCO2B1 (solute carrier organic anion transporter family member 2B1)
- SLITRK6 (SLIT and NTRK like family member 6)
- SOAT1 (sterol O-acyltransferase 1)
- SPART (spartin)
- SPINK1 (serine peptidase inhibitor Kazal type 1)
- SPRR1A (small proline rich protein 1A)
- SPRR3 (small proline rich protein 3)
- TENT5C (terminal nucleotidyltransferase 5C)
- TFF2 (trefoil factor 2)
- TFPI (tissue factor pathway inhibitor)
- TM4SF4 (transmembrane 4 L six family member 4)
- TMEM45B (transmembrane protein 45B)
- TOX (thymocyte selection associated high mobility group box)
- TPM2 (tropomyosin 2)
- TRIM29 (tripartite motif containing 29)
- UBD (ubiquitin like modifier D)
- VIL1 (villin 1)
- VSIG1 (V-set and immunoglobulin domain containing 1)

Study: PMC4735693
